Set: chaperone-mediated protein complex assembly
Species: Homo sapiens
Database: Harmonizome dataset GO Biological Process Annotations 2025
Description: The aggregation, arrangement and bonding together of a set of components to form a protein complex, mediated by chaperone molecules that do not form part of the finished complex. (Gene Ontology, GO_0051131)
Link: http://amigo.geneontology.org/amigo/term/GO:0051131
Set type: biological process
Association: gene-biological process associations from curated gene annotations
Measurement: association by literature curation

Genes (23):
APCS, BBS10, BBS12, CCT2, CLU, DNLZ, HOPX, HSP90AA1, HSP90AB1, HSPA1A, HSPA4, HSPD1, LONP1, MKKS, NDUFAF1, PFDN6, PSMG1, PSMG2, PSMG3, PTGES3, PTGES3L, SPMAP2, TMEM35A
